phosphomannomutase activity
Caenorhabditis elegans, Gene Ontology annotations

Catalysis of the reaction: alpha-D-mannose 1-phosphate = D-mannose 6-phosphate.

Identifier: GO:0004615
Parent terms: is a intramolecular phosphotransferase activity
Aspect: molecular function
Evidence codes: IBA biological aspect of ancestor; IEA electronic annotation

Genes annotated directly (1):
- F52B11.2 (putative phosphomannomutase): enables, IEA; IBA
